# GOBP_REGULATION_OF_DNA_METABOLIC_PROCESS

Organism: Homo sapiens
Source: MSigDB 2026.2.Hs, GO biological process

regulation of DNA metabolic process

Members (479):
DEK, PDGFB, MAPKAPK5, UBE2V1, PMS2, EP300, BCL6, BARD1, H1-7, SMARCA5, EPC2, PELI1, SLX1B, SMC5, BLM, HTR2A, UBE2V2, STN1, FAF1, DDX11, UBQLN4, ERCC6, DMAP1, ATR, KAT7,
TNFAIP1, MIR221, MBTD1, EYA4, HSP90AA1, PPP4R2, SMARCA4, MLH1, BABAM1, UBE2N, TSPYL2, DPF1, H1-1, ELOB, NUCKS1, PDGFRB, GNL3L, SENP3, PDS5A, PPP4R3B, SMC3, PKIB, ING4, LRR1, REDIC1,
TIMELESS, APLF, EYA3, PRKCD, LIG3, INO80D, MAP2K7, XRCC5, NPAS2, H1-0, H1-9P, METTL4, LMNA, RIOX1, WEE1, SMARCD2, HELB, RAD50, PLK1, CBX8, MCM7, HNRNPA1, WIZ, SHLD1, CYREN,
KCNK2, HDAC8, FBXO4, SIRT1, SLX4, ATAD5, VPS72, RAD51AP1, SPIRE1, VEGFA, ARID2, NAT10, UCN, PRKD2, KCTD13, SETD7, CHTF18, TICRR, PTK6, TIPIN, PRKDC, PARN, SF3B5, POLB, INO80C,
HNRNPA2B1, EID3, USP1, TERF1, TOP2B, FANCB, TRRAP, ARID1B, MGMT, TADA3, IL6, DKC1, MCM3, ATF1, EHMT2, CUL4A, NIBAN2, EREG, GNL3, ACTB, DPF2, WRAP53, MCM6, WRNIP1, DFFB,
CGAS, SMCHD1, FBXO5, DHX9, ENPP7, CHEK1, MCIDAS, KPNA2, TINF2, OBI1, ZCWPW1, TWIST1, SMARCD3, CACYBP, MAGEF1, CHTF8, SMARCD1, SLF1, TIGAR, SF3B3, HMGA2, KDM1A, PPP4R3A, EGFR, TAF5L,
RNF168, SUPT20H, H2AX, UIMC1, BRD7, SMARCC1, BABAM2, SMARCC2, TAF4, H1-5, FIGNL1, PNKP, OGG1, ELOC, HGF, JADE3, AURKB, SMG1, BCL7A, TNKS, SMC6, DTL, RBX1, ZSCAN4, TFIP11,
TADA1, RPS3, TAF2, TAF9, GLI2, TMEM161A, TRIM28, PARP1, RAD52, SHLD3, MAPK15, RNF169, RTEL1, MCRS1, MCM4, ID3, HDGFL2, PINX1, MARCHF6-DT, TCP1, RUVBL2, SUB1, SMARCB1, DBF4, YY1,
ATRX, NABP2, PRKCQ, KDM4D, ACD, E2F7, ERCC4, TEN1, ATXN7L3, IL7R, CASP3, WAPL, AUNIP, CCT2, KPNA1, BRPF3, HDAC10, CCT5, C1QBP, CDK2, GMNN, DHX36, H1-2, YEATS4, ACVRL1,
SLC15A4, GTPBP4, WAS, HSF1, PML, NBN, IL4, USP22, HMGB1, RUVBL1, CDKN1A, TFPT, RFC3, EYA2, UCHL3, PRDM9, SKP2, AKT1, ZNF365, UPF1, TAF6, CHRAC1, AGER, TENT4B, CDC6,
CDK1, WDR48, TGFB1, NOX4, KLHL15, SMARCA2, ACTR5, CDC7, SUPT6H, HELQ, HCRT, ESCO2, DDB1, MAPK3, ANKRD31, SMOC2, MORF4L2, IL10, GDF2, JADE1, BRD8, ZBTB38, CCT6A, BKGD, CCDC117,
TNKS2, CDT1, TAF12, PRMT1, EYA1, MRNIP, DPF3, ERCC8, H1-3, SHLD2, MAP3K4, H1-10, NAF1, KMT5A, SPIDR, OTUB1, TAF7, PIF1, CDC25A, KMT5B, H1-6, SLX1A, CCT7, INO80E, UCHL5,
SMG5, INO80B, CUL2, DCP2, POLE3, PBRM1, DYRK1A, EPC1, PARG, RPA2, POLQ, YLPM1, HNRNPD, CCT8, POT1, SETD2, SETMAR, PTGES3, TERF2, SLFN11, POLG2, ATRIP, RADX, XRCC1, MSH6,
HNRNPU, FMN2, CIDEA, USP51, ABL1, NPPC, NSMCE3, FBH1, ACTL6A, PIAS4, MYC, RNF126, DSCC1, HMCES, TERF2IP, DBF4B, PAXIP1, CCT3, MAD2L2, HNRNPC, PRKCG, EXOSC10, GLI1, NSMCE1, ACTL6B,
EP400, TDP1, CDKN1B, ORC3, CTNNB1, TNF, E2F8, NEK2, OOEP, SPIRE2, TAF10, CREBBP, INO80, ING3, PCNA, S100A11, CUL4B, FUS, ANKRD1, CTC1, DNA2, MSH2, TFRC, ARID1A, AXIN2,
PARP3, BAZ1A, FAM168A, MRE11, SMG6, ESCO1, CDK9, CLCF1, PPP1R10, ERCC1, DUSP1, FH, SIRT6, FGF2, MCM2, SMARCE1, TADA2B, CCNA2, BRCC3, CEBPG, KLF4, WHR1, ENY2, TAF6L, SUPT3H,
KAT2A, ABRAXAS1, NSMCE4A, STOX1, NUDT16L1, H1-8, CCT4, ENDOG, SMARCAD1, POLH, TAF5, TEX15, RBBP6, SUPT7L, AICDA, NSMCE2, NPM2, RFC2, ACTR2, ACTR8, KHDC3L, TP53BP1, FOXM1, USP7, XRN1,
KAT2B, NVL, CSNK2A1, BRCA1, RIF1, RNF8, RFC5, APTX, DYNLL1, BAX, TNFSF4, TNFSF13, PHF10, ATXN7, PPP4C, PARPBP, MORF4L1, KMT5C, H1-4, ING5, SIRT7, RFC4, ANKLE1, NUGGC, SGF29,
ANKRD17, MRGBP, WRN, DACH1, MAPK1, MSH3, FGF10, FIRRM, RAD51, SLF2, TP53, JADE2, FGFR4, MEAF6, NFRKB, RAD17, ATM, PPP4R3C, SSBP1, DFFA, BCL7B, KAT5, USP37, GMNC, BCL7C,
NEK7, SRC, ORC5, MCM5

Exact source: GO:0051052
